GO0007263 nitric oxide mediated signal transduction
Rattus norvegicus, miEAA, miRWalk GO mature

microRNAs (6):
rno-miR-338-3p, rno-miR-190a-5p, rno-miR-383-5p, rno-miR-30c-5p, rno-miR-30a-5p, rno-miR-124-3p
